Organism: Drosophila melanogaster
Source: Gene Ontology annotations
Aspect: cellular component
Evidence codes: IBA biological aspect of ancestor; IEA electronic annotation

Genes annotated directly (2):
- CG42374 (uncharacterized protein): part of, IEA; IBA
- CG5181 (uncharacterized protein): part of, IBA

GO term: SOSS complex
A protein complex that functions downstream of the MRN complex to promote DNA repair and the G2/M checkpoint. The SOSS complex associates with single-stranded DNA at DNA lesions and is composed of SOSS-B (SOSS-B1/OBFC2B or SOSS-B2/OBFC2A), SOSS-A/INTS3 and SOSS-C/C9orf80.
Identifier: GO:0070876
Parent terms: is a nuclear protein-containing complex
